Disease: acute lymphoblastic leukemia
Species: Saccharomyces cerevisiae S288C
Database: Alliance of Genome Resources disease annotations
Description: A acute leukemia that is characterized by over production of lymphoblasts.
Identifier: DOID:9952
Synonyms: acute lymphoblastic leukaemia; acute lymphoblastic leukemia, adult; acute lymphoblastic leukemia, L1; acute lymphoblastic leukemia, L2; acute lymphoblastic leukemia, Philadelphia-positive; acute lymphocytic leukaemia
Parent terms: is a acute leukemia
Child terms with annotated genes: B-cell acute lymphoblastic leukemia (11); T-cell acute lymphoblastic leukemia (12)
Evidence codes: IEA electronic annotation; ISS sequence or structural similarity

Associated genes (32):
- TMN2 (Tmn2p): marker via orthology, IEA based on TM9SF2 (Hsa)
- HXK2 (hexokinase 2): implicated via orthology, IEA based on HK1 (Hsa)
- GLT1 (glutamate synthase (NADH)): implicated via orthology, IEA based on DPYD (Hsa)
- RAD3 (TFIIH/NER complex ATP-dependent 5'-3' DNA helicase subunit RAD3): implicated via orthology, IEA based on ERCC2 (Hsa)
- GLK1 (glucokinase): implicated via orthology, IEA based on HK1 (Hsa)
- RAD10 (DNA repair protein RAD10): implicated via orthology, IEA based on ERCC1 (Hsa)
- CDC21 (thymidylate synthase): implicated via orthology, IEA based on TYMS (Hsa)
- GTT2 (glutathione transferase GTT2): implicated via orthology, IEA based on GSTT1 (Hsa)
- SME1 (mRNA splicing protein SME1): marker via orthology, IEA based on SNRPE (Hsa)
- MET13 (methylenetetrahydrofolate reductase (NAD(P)H) MET13): implicated via orthology, IEA based on MTHFR (Hsa)
- PGI1 (glucose-6-phosphate isomerase): marker via orthology, IEA based on GPI (Hsa)
- HAM1 (nucleoside triphosphate pyrophosphohydrolase HAM1): implicated via orthology, IEA based on ITPA (Hsa)
- RPD3 (histone deacetylase RPD3): marker via orthology, IEA based on HDAC1 (Hsa), HDAC2 (Hsa)
- HHO1 (histone H1): implicated via orthology, IEA based on H1-2 (Hsa)
- EMI2 (putative glucokinase): implicated via orthology, IEA based on HK1 (Hsa)
- HXK1 (hexokinase 1): implicated via orthology, IEA based on HK1 (Hsa)
- EST2 (telomerase reverse transcriptase): marker via orthology, IEA based on TERT (Hsa)
- DFR1 (dihydrofolate reductase): implicated via orthology, IEA based on DHFR (Hsa) | marker via orthology, IEA based on DHFR (Hsa)
- ADP1 (putative ATP-dependent permease ADP1): marker via orthology, IEA based on ABCG2 (Hsa)
- CUP9 (Cup9p): implicated, ISS based on MEIS1 (Hsa) PMID:25860149
- NGK1 (hexokinase): implicated via orthology, IEA based on HK1 (Hsa)
- JHD1: marker via orthology, IEA based on KDM2B (Hsa)
- STE6 (ATP-binding cassette a-factor transporter STE6): implicated via orthology, IEA based on ABCB1 (Hsa)
- STE4 (G protein subunit beta): implicated via orthology, IEA based on GNB1 (Hsa)
- TEP1 (putative phosphatidylinositol-3,4,5-trisphosphate 3-phosphatase): implicated via orthology, IEA based on Pten (Mmu)
- MET12 (methylenetetrahydrofolate reductase (NAD(P)H) MET12): implicated via orthology, IEA based on MTHFR (Hsa)
- GLR1 (glutathione-disulfide reductase GLR1): marker via orthology, IEA based on GSR (Hsa)
- HDA1 (histone deacetylase HDA1): marker via orthology, IEA based on HDAC4 (Hsa)
- YCF1 (ATP-binding cassette glutathione S-conjugate transporter YCF1): implicated via orthology, IEA based on ABCC2 (Hsa)
- MHT1 (S-adenosylmethionine-homocysteine S-methyltransferase MHT1): implicated via orthology, IEA based on MTR (Hsa)
- CYC8 (transcription regulator CYC8): implicated via orthology, IEA based on KDM6A (Hsa)
- EMP70 (Emp70p): marker via orthology, IEA based on TM9SF2 (Hsa)

Further genes annotated to more specific terms (15):
CBF5, RPL5, RPL11A, BAS1, GRE3, RPL10, NUP145, RPL11B, GCY1, BDF1, BDF2, NUP100, NUP116, YPR1, YJR096W
